# phosphatidylinositol binding

Organism: Candida tropicalis MYA-3404
Source: Gene Ontology annotations
Aspect: molecular function
Evidence codes: IEA electronic annotation

Binding to an inositol-containing glycerophospholipid, i.e. phosphatidylinositol (PtdIns) and its phosphorylated derivatives.

Genes annotated directly: enables, IEA (15):
- CTRG_03784 (sorting nexin 1)
- BEM3 (Bem3p)
- CTRG_01214 (uncharacterized protein)
- CTRG_00849 (uncharacterized protein)
- SNX4 (Snx4p)
- BEM1 (phosphatidylinositol-3-phosphate-binding protein)
- CTRG_04876 (uncharacterized protein)
- CTRG_04259 (uncharacterized protein)
- CTRG_02109 (uncharacterized protein)
- VPS17 (retromer subunit)
- CTRG_04258 (uncharacterized protein)
- CTRG_00319 (uncharacterized protein)
- CTRG_05481 (uncharacterized protein)
- CTRG_05430 (uncharacterized protein)
- CTRG_03018 (uncharacterized protein)

Identifier: GO:0035091
Synonyms: phosphoinositide binding
Parent terms: is a anion binding
